GO term: glucuronyl-galactosyl-proteoglycan 4-alpha-N-acetylglucosaminyltransferase activity
Species: Canis lupus familiaris
Database: Gene Ontology annotations
Description: Catalysis of the reaction: 3-O-(beta-D-GlcA-(1->3)-beta-D-Gal-(1->3)-beta-D-Gal-(1->4)-beta-D-Xyl)-L-seryl-[protein] + UDP-N-acetyl-alpha-D-glucosamine = 3-O-(alpha-D-GlcNAc-(1->4)-beta-D-GlcA-(1->3)-beta-D-Gal-(1->3)-beta-D-Gal-(1->4)-beta-D-Xyl)-L-seryl-[protein] + H+ + UDP.
Identifier: GO:0001888
Parent terms: is a acetylglucosaminyltransferase activity
Aspect: molecular function
Evidence codes: IEA electronic annotation

Genes annotated directly (2):
- EXTL2 (exostosin like glycosyltransferase 2): enables, IEA
- EXTL3 (exostosin like glycosyltransferase 3): enables, IEA
